Organism: Mus musculus
Source: Enrichr library MGI Mammalian Phenotype Level 4 2024
Set type: genes associated with a phenotype
Resource: http://www.informatics.jax.org/

Genes (18):
Clpp, Dntt, Fyn, Gata3, HLA-A, Il23a, Jag2, Lck, Nfkb2, Nlk, Pole3, Prkdc, Rag1, Rnf168, Sik3, Sox13, Trappc9, Trgc1

Gene list: Decreased Gamma-Delta T Cell Number MP:0008347
